# right atrial isomerism

Organism: Danio rerio
Source: Alliance of Genome Resources disease annotations
Evidence codes: IEA electronic annotation; TAS traceable author statement

A visceral heterotaxy that is characterized by complete atrioventricular septal defect with a common atrium and univentricular AV connection, total anomalous pulmonary drainage, and transposition or malposition of the great arteries and that has material basis in homozygous mutation in the GDF1 gene on chromosome 19p12.

Associated genes (3):
- zic3 (zic family member 3 heterotaxy 1 (odd-paired homolog, Drosophila)): implicated, TAS PMID:30120289
- gdf3 (growth differentiation factor 3): implicated via orthology, IEA based on GDF1 (Hsa)
- acvr2ba (activin A receptor type 2Ba): implicated via orthology, IEA based on Acvr2b (Mmu)

Identifier: DOID:0060856
Synonyms: Ivemark syndrome; right atrial isomerisms; right atrial isomerism with asplenia
Parent terms: is a visceral heterotaxy; is a autosomal recessive disease
